Organism: Homo sapiens
Source: Harmonizome dataset Pathway Commons Protein-Protein Interactions
Set type: interacting protein
Association: protein-protein associations from low-throughput or high-throughput protein-protein interaction data
Measurement: association by data aggregation

Genes (59):
- AGO1 (argonaute RISC component 1)
- AGO2 (argonaute RISC catalytic component 2)
- AHSA1 (activator of HSP90 ATPase activity 1)
- ANKMY2 (ankyrin repeat and MYND domain containing 2)
- ARAF (A-Raf proto-oncogene, serine/threonine kinase)
- AURKB (aurora kinase B)
- CACYBP (calcyclin binding protein)
- CDC37 (cell division cycle 37, HSP90 cochaperone)
- CDC37L1 (cell division cycle 37 like 1, HSP90 cochaperone)
- CDK11A (cyclin dependent kinase 11A)
- CDK4 (cyclin dependent kinase 4)
- CDK9 (cyclin dependent kinase 9)
- CHORDC1 (cysteine and histidine rich domain containing 1)
- CHUK (component of inhibitor of nuclear factor kappa B kinase complex)
- DNAJB6 (DnaJ heat shock protein family (Hsp40) member B6)
- EGLN3 (egl-9 family hypoxia inducible factor 3)
- EPAS1 (endothelial PAS domain protein 1)
- FKBP5 (FKBP prolyl isomerase 5)
- FKBP8 (FKBP prolyl isomerase 8)
- GLMN (glomulin)
- H3C2 (H3 clustered histone 2)
- HIF1A (hypoxia inducible factor 1 subunit alpha)
- HIF3A (hypoxia inducible factor 3 subunit alpha)
- HSP90AA1 (heat shock protein 90 alpha family class A member 1)
- HSP90AB1 (heat shock protein 90 alpha family class B member 1)
- IKBKG (inhibitor of nuclear factor kappa B kinase regulatory subunit gamma)
- ILK (integrin linked kinase)
- ING4 (inhibitor of growth family member 4)
- KIFBP (kinesin family binding protein)
- KRAS (KRas proto-oncogene, GTPase)
- LIMD1 (LIM domain containing 1)
- LRRC40 (leucine rich repeat containing 40)
- MAGEA11 (MAGE family member A11)
- MAGEA9B (MAGE family member A9B)
- MCM4 (minichromosome maintenance complex component 4)
- MCMBP (minichromosome maintenance complex binding protein)
- MTA1 (metastasis associated 1)
- NR3C1 (nuclear receptor subfamily 3 group C member 1)
- NUDC (nuclear distribution C, dynein complex regulator)
- NUDCD3 (NudC domain containing 3)
- OS9 (OS9 endoplasmic reticulum lectin)
- OSR1 (odd-skipped related transcription factor 1)
- PDCD2 (programmed cell death 2)
- PKM (pyruvate kinase M1/2)
- PNPLA2 (patatin like domain 2, triacylglycerol lipase)
- POLR2A (RNA polymerase II subunit A)
- PTGES3 (prostaglandin E synthase 3)
- PYGL (glycogen phosphorylase L)
- RADX (RPA1 related single stranded DNA binding protein, X-linked)
- SIAH2 (siah E3 ubiquitin protein ligase 2)
- SPRY2 (sprouty RTK signaling antagonist 2)
- SRC (SRC proto-oncogene, non-receptor tyrosine kinase)
- SUGT1 (SGT1 assembly cochaperone of MIS12 kinetochore complex)
- TEDC1 (tubulin epsilon and delta complex 1)
- TTC4 (tetratricopeptide repeat domain 4)
- TUBA1A (tubulin alpha 1a)
- UBC (ubiquitin C)
- VHL (von Hippel-Lindau tumor suppressor)
- ZNF281 (zinc finger protein 281)

Set: EGLN1
egl-9 family hypoxia-inducible factor 1. The protein encoded by this gene catalyzes the post-translational formation of 4-hydroxyproline in hypoxia-inducible factor (HIF) alpha proteins. HIF is a transcriptional complex that plays a central role in mammalian oxygen homeostasis. This protein functions as a cellular oxygen sensor, and under normal oxygen concentration, modification by prolyl hydroxylation is a key regulatory event that targets HIF subunits for proteasomal destruction via the von Hippel-Lindau ubiquitylation complex. Mutations in this gene are associated with erythrocytosis familial type 3 (ECYT3). [provided by RefSeq, Nov 2009] (NCBI Entrez Gene Database, 54583)
Link: http://www.ncbi.nlm.nih.gov/gene/54583
